Organism: Gallus gallus
Source: Gene Ontology annotations
Aspect: biological process
Evidence codes: IEA electronic annotation; IMP mutant phenotype

Genes annotated directly (2):
- CATH1 (cathelicidin 1): involved in, IMP PMID:16326712
- CATH2 (cathelicidin 2): involved in, IMP PMID:16326712

Genes annotated directly: involved in, IEA (5):
- EPX (eosinophil peroxidase)
- TMEM173 (transmembrane protein 173)
- TFEB (transcription factor EB)
- SLC15A2 (solute carrier family 15 member 2)
- NFKB1 (nuclear factor kappa B subunit 1)

GO term: antibacterial innate immune response
An defense response against a bacteria mediated through an innate immune response. An innate immune response is mediated by germline encoded components that directly recognize components of potential pathogens.
Identifier: GO:0140367
Parent terms: is a defense response to bacterium; is a innate immune response
